Organism: Mus musculus
Source: miEAA, miRBase Seed family mature

microRNAs (1):
- mmu-miR-3060-3p

microRNA set: CAUAGCA
